interleukin-3 receptor binding
Canis lupus familiaris, Gene Ontology annotations

Binding to an interleukin-3 receptor.

Identifier: GO:0005135
Parent terms: is a cytokine receptor binding; is a growth factor receptor binding
Aspect: molecular function
Evidence codes: IEA electronic annotation

Genes annotated directly (2):
- IL3 (interleukin 3): enables, IEA
- RNF41 (ring finger protein 41): enables, IEA
